GO term: positive regulation of focal adhesion disassembly
Species: Rattus norvegicus
Database: Gene Ontology annotations
Description: Any process that activates or increases the frequency, rate or extent of disaggregation of a focal adhesion into its constituent components.
Identifier: GO:0120183
Parent terms: is a regulation of focal adhesion disassembly; is a positive regulation of cell-substrate junction organization
Regulates: positively regulates focal adhesion disassembly
Aspect: biological process
Evidence codes: IEA electronic annotation; ISO sequence orthology

Genes annotated directly (4):
- AABR07031491.2: involved in, IEA
- Arf6 (ARF GTPase 6): involved in, IEA; ISO
- Mapre2 (microtubule-associated protein, RP/EB family, member 2): involved in, IEA; ISO
- Pak4 (p21 (RAC1) activated kinase 4): involved in, IEA; ISO

Genes annotated directly: involved in, ISO (5):
- Dusp3 (dual specificity phosphatase 3)
- Iqsec1 (IQ motif and Sec7 domain ArfGEF 1)
- Map4k4 (mitogen-activated protein kinase kinase kinase kinase 4)
- Pik3r1 (phosphoinositide-3-kinase regulatory subunit 1)
- Rhou (ras homolog family member U)
